Organism: Saccharomyces cerevisiae S288C
Source: Gene Ontology annotations
Aspect: molecular function
Evidence codes: IPI physical interaction

Genes annotated directly (2):
- SME1: enables, IPI with SMX3 (has input SMX3) PMID:9528767
- SMX3: enables, IPI with SME1 (has input SME1) PMID:9528767

GO term: splicing factor binding
Binding to a protein involved in the process of removing sections of the primary RNA transcript to form the mature form of the RNA.
Identifier: GO:1990935
Parent terms: is a protein binding
